Organism: Homo sapiens
Source: Rat Genome Database disease ontology annotations
Evidence codes: EXP inferred from experiment

Genes annotated directly (1):
- DAG1 (dystroglycan 1): EXP from CTD PMID:17287727

Disease: Lassa fever
A viral infectious disease that results in infection, has material basis in Lassa virus (Mammarenavirus lassaense), which is transmitted by multimammate rat of the genus Mastomys. The infection has symptom fever, has symptom retrosternal pain, has symptom sore throat, has symptom back pain, has symptom cough, has symptom abdominal pain, has symptom vomiting, has symptom diarrhea, has symptom conjunctivitis, has symptom facial swelling, has symptom proteinuria (protein in the urine), and has symptom mucosal bleeding.
Identifier: DOID:9537
Parent terms: is a Arenaviridae infectious disease; is a Viral Hemorrhagic Fevers
